Organism: Drosophila melanogaster
Source: Gene Ontology annotations
Aspect: biological process
Evidence codes: IBA biological aspect of ancestor; IDA direct assay

Genes annotated directly (3):
- Ankle2 (Ankle2): involved in, IBA
- Lam (Lamin): involved in, IDA PMID:1527167
- CG5498 (uncharacterized protein): involved in, IBA

GO term: mitotic nuclear membrane reassembly
The mitotic cell cycle process involving ESCRTIII that results in reformation of the nuclear envelope after mitotic nuclear division. In organisms undergoing closed mitosis this involves resealing or 'repair' of the nuclear envelope in the nuclear bridge.
Identifier: GO:0007084
Parent terms: is a nuclear membrane reassembly; is a mitotic nuclear membrane organization
